# neural plate development

Organism: Mus musculus
Source: Gene Ontology annotations
Aspect: biological process
Evidence codes: IDA direct assay; IGI genetic interaction

The process whose specific outcome is the progression of the neural plate over time, from its formation to the mature structure. The neural plate is a flat, thickened layer of ectodermal cells. The underlying dorsal mesoderm signals the ectodermal cells above it to elongate into columnar neural plate cells. The neural plate subsequently develops into the neural tube, which gives rise to the central nervous system.

Genes annotated directly (3):
- Ctnnb1 (catenin beta 1): acts upstream of or within, IDA PMID:22102609
- Zic2 (zinc finger protein of the cerebellum 2): involved in, IGI with Zic3 PMID:17490632
- Zic3 (zinc finger protein of the cerebellum 3): involved in, IGI with Zic2 PMID:17490632

Further genes annotated to more specific terms (11):
- Nog (noggin)
- Zfp568 (zinc finger protein 568)
- C2cd3 (C2 calcium-dependent domain containing 3)
- Vangl2 (VANGL planar cell polarity 2)
- Htt (huntingtin)
- Epb41l5 (erythrocyte membrane protein band 4.1 like 5)
- Fgf8 (fibroblast growth factor 8)
- Ptch1 (patched 1)
- T (brachyury, T-box transcription factor T)
- Dvl2 (dishevelled segment polarity protein 2)
- Dvl1 (dishevelled segment polarity protein 1)

Identifier: GO:0001840
Parent terms: is a epithelium development; part of chordate embryonic development
Child terms with annotated genes: neural plate morphogenesis (9); neural plate axis specification (2)
